# larval abdominal segment 3

Organism: Drosophila melanogaster
Source: FlyBase phenotype annotations (phenotypic class, or the anatomical structure affected)

Any abdominal segment 3 of the larva.

Genes whose perturbation gives this phenotype (8):
- E(z) (Enhancer of zeste): E(z)<32> (maternal effect, heat sensitive) PMID:2341036
- hry (hairy): hry<41> PMID:17246301; hry<i22> PMID:17246301
- Pcl (Polycomblike): Pcl<1> (germline clone); Pcl<1>; Pcl<1> (ectopic)
- pdm2 (POU domain protein 2): pdm2<hs.PC> PMID:8518192
- Sce (Sex combs extra): Sce<1> (germline clone)
- Scm (Sex comb on midleg): Scm<1> (germline clone); Scm<1> (ectopic); Scm<1>; 1 more
- sxc (super sex combs): sxc<1>
- Ubx (Ultrabithorax): Ubx<bxd-266>; Ubx<bxd-68>

Further genes annotated to more specific terms (69):
- ab (abrupt)
- abd-A (abdominal A)
- Abd-B (Abdominal B)
- aos (argos)
- ap (apterous)
- arm (armadillo)
- ato (atonal)
- bcd (bicoid)
- btd (buttonhead)
- cnc (cap-n-collar)
- CycE (Cyclin E)
- cype (cyclope)
- D (Dichaete)
- Dr (Drop)
- drk (downstream of receptor kinase)
- drl (derailed)
- dsh (dishevelled)
- Egfr (Epidermal growth factor receptor)
- en (engrailed)
- eve (even skipped)
- Fas3 (Fasciclin 3)
- fs(2)mel2 (female sterile (2) maternal effect lethal 2)
- fs(2)mel4 (female sterile (2) maternal effect lethal 4)
- ftz (fushi tarazu)
- ftz-f1 (ftz transcription factor 1)
- gcm (glial cells missing)
- gsb (gooseberry)
- hh (hedgehog)
- hth (homothorax)
- htl (heartless)
- if (inflated)
- Ino80 (INO80 complex subunit)
- insc (inscuteable)
- kn (knot)
- Kr (Kruppel)
- LanA (Laminin A)
- lola (longitudinals lacking)
- mys (myospheroid)
- N (Notch)
- nanos (nanos)
- nkd (naked cuticle)
- Nrg (Neuroglian)
- numb (numb)
- oc (ocelliless)
- odd (odd skipped)
- pck (pickel)
- pnt (pointed)
- pon (partner of numb)
- por (porcupine)
- ptc (patched)
- Ras85D (Ras oncogene at 85D)
- rho (rhomboid)
- rib (ribbon)
- run (runt)
- scw (screw)
- sgg (shaggy)
- slp2 (sloppy paired 2)
- smo (smoothened)
- Sos (Son of sevenless)
- spdo (sanpodo)
- spi (spitz)
- Tig (Tiggrin)
- tin (tinman)
- tkv (thickveins)
- vah
- vcg
- vn (vein)
- vvl (ventral veins lacking)
- wg (wingless)

Identifier: FBbt:00001750
Parent terms: is a abdominal segment 3; is a larval abdominal segment A2-7
Child terms with annotated genes: anterior dorsal histoblast nest abdominal 3 (1); posterior dorsal histoblast nest abdominal 3 (1); ventral histoblast nest abdominal 3 (1); spiracular histoblast nest abdominal 3 (1); abdominal 3 lateral monoscolopidial chordotonal organ lch1 (2); abdominal 3 lateral pentascolopidial chordotonal organ lch5 (18); abdominal 3 lateral trichoid sensillum lh1 (1); abdominal 3 lateral trichoid sensillum lh2 (1); abdominal 3 lateral campaniform sensillum lc1 (1); abdominal 3 ventral monoscolopidial chordotonal organ vch1 (7); abdominal 3 ventral denticle belt (36); hypodermal muscle of larval abdominal 3 (23); larval abdominal 3 neuromere (1)
